GO term: regulation of acrosomal vesicle exocytosis
Species: Mus musculus
Database: Gene Ontology annotations
Description: Any process that modulates the frequency, rate or extent of acrosomal vesicle exocytosis.
Identifier: GO:2000367
Synonyms: regulation of acrosome exocytosis
Parent terms: is a regulation of calcium ion-dependent exocytosis
Regulates: regulates acrosomal vesicle exocytosis
Child terms with annotated genes: positive regulation of acrosomal vesicle exocytosis (2)
Aspect: biological process
Evidence codes: ISO sequence orthology; ISS sequence or structural similarity

Genes annotated directly (2):
- Gpx5 (glutathione peroxidase 5): involved in, ISS
- Stxbp1 (syntaxin binding protein 1): involved in, ISO

Further genes annotated to more specific terms (2):
Hyal3 Zp3
